Angelman syndrome
Danio rerio, Alliance of Genome Resources disease annotations

A syndrome that is characterized by delayed development, intellectual disability, severe speech impairment, and problems with movement and balance.

Identifier: DOID:1932
Synonyms: AS; happy puppet syndrome; puppet children; puppetlike syndrome; UBE3A-RELATED CONDITION
Parent terms: is a chromosomal disease; is a syndrome; is a movement disease; is a Multiple Abnormalities
Evidence codes: IEA electronic annotation; TAS traceable author statement

Associated genes (3):
- rnf4 (ring finger protein 4): marker via orthology, IEA based on RNF4 (Hsa)
- snrpb (small nuclear ribonucleoprotein polypeptides B and B1): implicated via orthology, IEA based on Snrpn (Mmu)
- ube3a (ubiquitin protein ligase E3A): implicated, TAS (sa9479) PMID:41258029 | implicated via orthology, IEA based on UBE3A (Hsa), Ube3a (Dme), Ube3a (Mmu), Ube3a (Rno)
